MP_NEURONAL_INTRANUCLEAR_INCLUSIONS
Mus musculus, MSigDB 2026.2.Mm, Mammalian Phenotype Ontology

presence of aggregates of protein within the nuclei of neurons; frequently seen in Huntington's disease

Exact source: MP:0004191

Members (9):
2310039L15Rik, Atg5, Atxn1, Atxn3, Dync1h1, Fmr1, Hprt1, Htt, Psap
